indole-3-carbinol
Homo sapiens, Harmonizome dataset CTD Gene-Chemical Interactions

Link: http://ctdbase.org/detail.go?type=chem&acc=C016517
Set type: chemical
Association: gene-chemical associations by manual literature curation
Measurement: association by literature curation

Genes (62):
- AHR (aryl hydrocarbon receptor)
- AKR7A3 (aldo-keto reductase family 7 member A3)
- AR (androgen receptor)
- BCL2 (BCL2 apoptosis regulator)
- BCL2A1 (BCL2 related protein A1)
- BIRC2 (baculoviral IAP repeat containing 2)
- BIRC3 (baculoviral IAP repeat containing 3)
- BIRC5 (baculoviral IAP repeat containing 5)
- BRCA1 (BRCA1 DNA repair associated)
- BRCA2 (BRCA2 DNA repair associated)
- CASP3 (caspase 3)
- CASP9 (caspase 9)
- CCND1 (cyclin D1)
- CCNE1 (cyclin E1)
- CD40 (CD40 molecule)
- CD69 (CD69 molecule)
- CD80 (CD80 molecule)
- CD86 (CD86 molecule)
- CDK2 (cyclin dependent kinase 2)
- CDK4 (cyclin dependent kinase 4)
- CDK6 (cyclin dependent kinase 6)
- CDKN1A (cyclin dependent kinase inhibitor 1A)
- CDKN1B (cyclin dependent kinase inhibitor 1B)
- CFLAR (CASP8 and FADD like apoptosis regulator)
- CHUK (component of inhibitor of nuclear factor kappa B kinase complex)
- CTSD (cathepsin D)
- CYCS (cytochrome c, somatic)
- CYP1A1 (cytochrome P450 family 1 subfamily A member 1)
- CYP1A2 (cytochrome P450 family 1 subfamily A member 2)
- EGFR (epidermal growth factor receptor)
- ESR1 (estrogen receptor 1)
- GSTA1 (glutathione S-transferase alpha 1)
- GSTA2 (glutathione S-transferase alpha 2)
- GSTA3 (glutathione S-transferase alpha 3)
- GSTA4 (glutathione S-transferase alpha 4)
- GSTA5 (glutathione S-transferase alpha 5)
- GSTM1 (glutathione S-transferase mu 1)
- GSTM5 (glutathione S-transferase mu 5)
- GSTT1 (glutathione S-transferase theta 1)
- ICAM1 (intercellular adhesion molecule 1)
- IFNG (interferon gamma)
- IKBKB (inhibitor of nuclear factor kappa B kinase subunit beta)
- IL10 (interleukin 10)
- IL1B (interleukin 1 beta)
- IL2 (interleukin 2)
- IL6 (interleukin 6)
- ITGAX (integrin subunit alpha X)
- MMP9 (matrix metallopeptidase 9)
- MUC1 (mucin 1, cell surface associated)
- NFE2L2 (NFE2 like bZIP transcription factor 2)
- NFKB1 (nuclear factor kappa B subunit 1)
- NFKBIA (NFKB inhibitor alpha)
- NQO1 (NAD(P)H quinone dehydrogenase 1)
- PARP1 (poly(ADP-ribose) polymerase 1)
- PTGS2 (prostaglandin-endoperoxide synthase 2)
- RELA (RELA proto-oncogene, NF-kB subunit)
- SP1 (Sp1 transcription factor)
- TFF1 (trefoil factor 1)
- TNF (tumor necrosis factor)
- TRAF1 (TNF receptor associated factor 1)
- VIM (vimentin)
- XIAP (X-linked inhibitor of apoptosis)
